autosomal recessive intellectual developmental disorder 72
Mus musculus, Alliance of Genome Resources disease annotations

An autosomal recessive intellectual developmental disorder that has material basis in homozygous mutation in the METTL5 gene on chromosome 2q31.

Identifier: DOID:0080765
Synonyms: autosomal recessive mental retardation 72; MRT72
Parent terms: is a autosomal recessive intellectual developmental disorder
Evidence codes: IEA electronic annotation

Associated genes (1):
- Mettl5 (methyltransferase 5, N6-adenosine): implicated via orthology, IEA based on METTL5 (Hsa), mettl5 (Dre)
